Organism: Escherichia coli K-12
Source: Gene Ontology annotations
Aspect: biological process
Evidence codes: EXP inferred from experiment; IBA biological aspect of ancestor; IDA direct assay; IEP expression pattern; IGI genetic interaction; IMP mutant phenotype; NAS non-traceable author statement

Genes annotated directly (5):
- copA (Cu(+) exporting P-type ATPase;soluble Cu(+) chaperone): acts upstream of or within, EXP PMID:10639134; IDA PMID:10639134; IEP PMID:10639134; IEP PMID:11167016; 1 more
- cusA: acts upstream of or within, IGI with cueO PMID:11222619; IGI with cueO PMID:12813074 | involved in, NAS PMID:12813074
- cusB: acts upstream of or within, IGI with cueO PMID:12813074 | involved in, NAS PMID:12813074; IBA
- cusC: acts upstream of or within, IEP PMID:11283292; IGI with cueO PMID:12813074 | involved in, NAS PMID:12813074
- cusF: involved in, NAS PMID:12813074

Complexes and other annotated entities (1):
- Cus cation efflux complex: involved in, NAS PMID:12813074

GO term: copper ion export
The directed movement of copper ions out of a cell or organelle.
Identifier: GO:0060003
Synonyms: copper export
Parent terms: is a copper ion transmembrane transport
